# SETDB1 (SET domain bifurcated histone lysine methyltransferase 1) (part 5 of 5)

Organism: Homo sapiens
Source: GTRD 20.06
Method: at least one ChIP-seq meta-cluster of the factor in the promoter, -1000 to +100 bp from the transcription start site

Bound genes, continued:
MT2A, PIK3CB, ZFP69B, C5AR1, ENSG00000272502, TRMO, CD44-DT, LOC105372480, AGBL3, RN7SKP140, AL161756.1, MLF2, SMIM7, POU6F1, ZAR1L, DDIT4-AS1, STXBP3, ADAMTS6, CLDN14-AS1, MKLN1-AS, EXOC6, PI4KA, LRRC4, COA6, LOC124902280,
HOXC6, SALRNA2, DEK, YIPF5, TLE1, PHF8, RNF227, C16orf86, PSME2, CDC73, MICAL3, ZRSR2, NAPG, TMEM106B, CFAP74, STRIP1, SAPCD2, ZFP64, CETN2, PPP2R5E, MMP11, LETM2, LOC105376892, TMEM101, ENSG00000255568,
ANKMY1, TAF1C, ENSG00000268266, MPZL3, GAS5, MIR4662A, AL353651.1, EMG1-1, EIF2B3, TMEM43, INAFM1, HEXD, ENTPD7, UCN2, CALM2, POLDIP3, TPM4, MARF1, ZNF8, ENSG00000261471, CDK10, LINC03015, ENSG00000139323, KDM6B, EVI5,
VTRNA2-1, LEMD2, PNPLA6, AL136301.1, AC006581.2, PROKR1, PLAA, SF3A1, JMJD6, LINC01762, SLC35H1, CCDC86P1, CACYBP, ARL5B, FAM149A, FRA10AC1, RMND1, ENSG00000259251, ENTPD4, SLFN12L, HAUS5-DT, ATP6V1F, ABCC5, RPAIN, APOLTP,
CFAP65, NEURL2, DNAJB11, TRPV3, PPIF, TMCC1-DT, FLNA, ARL5A, ENSG00000249898, WASL-DT, GDPD5, ENSG00000245750, DYNLT2B, MEF2C-AS1, RAP2C-AS1, SAP30L, PFKM, ZNF215, H1-4, COPA, ZRANB3, TENT5D, COX10-DT, MAVS, NIFKP2,
MUC1, LINC01775, C1orf52, AL121820.2, PRICKLE2, MRPL46, KRT32, RFC4, TRAJ60, ODAD3, ING2-DT, PSPC1, AL136298.1, PCBP3, C11orf71, MTA2, CPT1C, LEF1-AS1, ICE1, PDGFRB, DUX4L17, ENSG00000267173, SRRM3, ENSG00000232259, ENSG00000250523,
GCLM, RBBP8, NCBP1, CCPG1, PTPN11, AL158835.2, PCNX2, AL034428.1, RPL23, XYLB, FBXO31, SMIM2-AS1, RO60, VPS50, ENSG00000178636, ARG2, ENSG00000232600, LAPTM4B, NDFIP2, GRAMD2A, DOCK7-DT, E2F2, FLJ16779, GALE, ENSG00000260924,
SF3B1, THYN1, SNORD1C, DCTN6, FAM76A, TBX6, LOC100996660, HEY1, ZNF490, ZNF596, ENSG00000279579, NEDD8-MDP1, COQ7-DT, AC009145.2, ZFAND5, ING5, VAV3-AS1, JTB-DT, RDH10-AS1, LINC02033, DAPL1, SHLD1, RABIF, TBPL1, UBE2L6,
H2AC13, ME1, WDR12, GFM1, ENSG00000167774, WARS1, POC5, VARS2, MMUT, KCTD18, IDH3B, LPCAT3, MRPL18, KIT, PPP5C, ANAPC1, XRCC2, AC008443.4, MAPT, RPL17P46, AC073578.2, PRLR, SSBP4, CNNM3, SLC16A13,
TMPRSS9, LSM14A, XRCC5, ENSG00000227492, CXXC1, ARID4A, NDUFC2-KCTD14, SEPTIN4-AS1, ERCC5, AC106028.2, AC112484.3, SF3B4, IL33R, H4C4, ENSG00000197912, RAD21, ENSG00000257135, AK6, ATG10, APEX2, ZNF181, CREB3L3, LINC02160, SEMA4B, RHEBL1,
AC022364.1, TFCP2, CRYAB, CNEP1R1, SSR1, HDAC6, CHRNA5, PDF, HEY2-AS1, ZNF473, ZNF345, RLF, FAR2, B3GNT2, AL137071.1, MED31, SLAMF9, S100A2, ZNF426, PHLPP2, AGPAT3, PCOLCE, GPX1, CIAPIN1, ENSG00000279986,
HRH1, TFRC, OGG1, AC009113.2, ITPRID2, H2AC15, AGBL5, ENSG00000283580, SLC2A10, COPB1, ENSG00000272933, DXO, PRKCE, TINF2, NDUFS1, USH1C, TRIQK, ABHD11, ENSG00000272639, ABHD17A, ALDOA, ENSG00000225880, MIR4257, RLBP1, TUBGCP6,
TIMM17A, KIF20A, HNRNPK, AC000120.1, ENSG00000256566, KANSL1L, TMEM256, CAPN7, RAB5A, SH3BP5L, LINC01990, TRIM52, ZSCAN1, CYTH1, TMED1, MRPS35, ADRM1, MRPL15, ENSG00000261080, STAG1, SUGT1, DECR1, COL6A1, ENSG00000236318, CSTPP1,
ENSG00000250159, FMNL2, SAMD10, AC093620.1, ITGAX, ZMYM6, PDLIM4, DSCR4, NR3C1, PPP2R1B, PYCR1, ENSG00000269188, ATF3, ARHGAP35, FBXO46, PIAS1, ENSG00000254687, HJURP, ADGRA2, SPATA2, WDR89, PEX11G, RCC2, LOC124901508, WDR37,
PSMA3-AS1, AL137060.3, SLC35F2, VASH2, EIF3J-DT, GLUL, SYNRG, STRIP2, PLK3, LOC107986768, PCID2, PAPOLG, CDCA8, ENSG00000270929, SYF2, TUT1, CWC22, ENO1, ENSG00000267582, PIM3, FKBP15, CLN5, TAF1B, TUBA4A, UBE2Q2P9,
LINC03057, TMEM39B, SNORD3J, THAP10, HMCES, CEP78, XBP1, GAD1, ENSG00000262222, AC012370.1, AC125421.2, CCDC126, ZBTB25, CCNJL, TLE6, TXNDC16, OR10AE3P, CFAP206, PPEF1, KMT5B, LOC100419318, AC026471.1, SMARCA4, FAF2, ZWINT,
LINC02269, ABCC4, ZNF724, DOC2A, AC127002.2, PRKAR1AP1, SDK1, MORC3, DNAAF11, VPS26B, RBM39, ENSG00000279300, BMP6, MCL1, IMPDH2, SMIM12, KCNQ4, PSME3, RPS27, SNRPF, VPS45, ENSG00000242387, NFU1, PNN, TMEM39A,
APPL2, POC1B-GALNT4, C22orf23, LINC02609, LIFR, WDR41, POGLUT1, CDCA4, ATP6V1G2-DDX39B, EBF1, ENSG00000186301, THOC1, TASOR2, ENSG00000255966, LTBP1, SEPTIN8, ZBTB12, ASH2L, MIR185, TAP1, BTBD10, SRRD, DLGAP4, ENSG00000273904, ENSG00000215067,
ENSG00000249209, KIF2A, ARL8B, FAM86C1P, DNAJC10, AC009961.1, PTTG1, C1QTNF4, AC023034.1, MIR3180-5, HSPA1A, ENSG00000254265, MIR126, C8orf33, ENSG00000264193, KCNJ2-AS1, YBX1, GNL1, NPLOC4, AC016773.1, CEP120, LINC01011, SHMT1, ENSG00000231154, GGCX,
EIF4E2, ENSA, MRS2, ITGA3, PIAS3, NIPAL1, FKTN, GNB4, ENSG00000236549, SCML2, BRD8, SUMO3, LRRC58, RNF126, FLVCR1-DT, ARHGEF11, ENSG00000250061, AC092634.4, EMSY, ENSG00000243243, AL021578.1, NFATC3, YTHDF1, CRB3, PLEKHJ1,
SLC37A3, CSTF2T, ECI2-DT, TET2, TRIM65, FGFR1OP2, ENSG00000269737, HINFP, MYOM3, ENSG00000267733, ZNF25, COMT, LINC00972, ZXDC, SLC6A16, SCARNA16, ERH, SNHG33, UTP25, FAM222A, RASAL2, ATP6V1B1-AS1, CCDC88C-DT, MCM8-AS1, WDR19,
RNU6-842P, NAV2, CCDC122, MYD88, DNAAF4-CCPG1, EEPD1, CLCN7, NOP2, ENSG00000272104, CTSA, SPATA42, IVD, MIA2, SORT1, MRPL51, CLYBL, ENSG00000280303, APBB2, SMOX, NEURL4, GTF2H2C, ARHGEF7, ADH6, PARPBP, TTC12,
ST7-AS1, EREG, MFSD12, COMTD1, MRPL11, RRM1, SIGLEC17P, ENSG00000280367, LOC105370103, IZUMO4, BNIP2, ZSCAN30, ZNF331, PIGB, CAND1, MASTL, SDHC, RBP7, ADAT1, VPS11, H2BC5, AL096828.2, POLR3GL, UGT8, BTK,
ERN1, NFKB2, FADS2, PDIA5, AC090360.1, ENSG00000229582, ADGRD1, TMEM255B, ENSG00000277269, TTYH2, COQ3, MGRN1, AC008875.1, ENSG00000229237, ZNF271P, RNU2-37P, DHRS4-AS1, CCDC71, UTP15, DENND2A, LMAN2, CFAP96, NFIA, CTNNAL1, PMS2P3,
CEP126, ECHDC1, ENSG00000265008, ZNF670, TBCA, TCF7, ENSG00000259702, SF3B6, AC098614.1, KDELR2, ZNF239, ZNF532, ATG2A, CRTC2, GPATCH1, GUF1, DNAH9, MBTD1, AC084346.1, TMEM38A, HINT2, CDCA3, PROSER1, FAM53A, FAM174A,
SRF, ADSS1, SOCS5, SNX8, MIR298, DNPH1, RPL29P34, AC096577.1, RNASEK-C17orf49, RUFY1, MAGEB1, TBC1D22A, MBOAT7, GEN1, HAT1, ENSG00000261717, ENSG00000250716, RPL35P10, NTN4, SH2D7, PEX1, ENSG00000279243, KLC2, MRPL54, APC,
CREBRF, ASPDH, TARBP1, AL513164.1, IQCH, ENSG00000272772, GMIP, COG2, PLOD3, TRDMT1, RSPH4A, DOCK5, KMT5C, JMJD8, SOX13, ATP23, SNORD60, ENSG00000254348, TRIP12, PIK3CD-AS2, TMEM44, SIX5, DLEU2, RAPGEF3, ASPM,
SDCBP2, TSPAN10, LOC124904048, RBM7, TUBE1, MAPK6, SLC17A3, UCP3, CHCHD10, PAGE2B, CCDC12, UBR1, ENSG00000234323, ENSG00000234193, KLHL27, ST6GAL1, SMIM5, DGCR2, DDX47, CD46P1, ENSG00000270562, SLC39A14, AC022973.5, TMX3, COL20A1,
THTPA, ENSG00000245281, ENSG00000224157, CDYL, CSTF3, CHMP3, TSPAN19, ENSG00000276627, ENSG00000230570, MDH2, SQOR, AC007250.1, H2BC17, CHPT1, ASRGL1, CAP2, AC064807.3, GLT8D2, SYNE2, RN7SL521P, RALBP1, LOC124900430, GOLGA8B, MATCAP2, MYO1C,
XPC, DGAT2, PTPN18, LINC02739, ENSG00000173810, AF279873.3, BANF2, ENSG00000280129, SNORD26, TCTN3, ENSG00000235910, MIRLET7IHG, ZNF625, SLC19A3, LINC01864, ID2, LOH12CR2, SLC25A46, PSMG4, ZNF142, TIMM10B, CDK13, MTCH1, HESX1, EXOC4,
TLCD3A, ENSG00000280040, CYB561A3, TBCB, AL357033.3, ILF3-DT, ENSG00000271443, PTP4A3, AL161937.1, MGAT5, HSP90B1, CADPS2, ETV1, ENSG00000269646, NDC1, ENSG00000270069, ENSG00000271741, NKAPP1, STX5, ENSG00000232928, ADSS2, ENSG00000280277, CRACD, MIR3912, ALCAM,
LEO1, ENSG00000237099, SEC14L1, ENSG00000250105, ACBD7, ATP8B1-AS1, PDHB, LCORL, RNU6-282P, ARGLU1, ZGPAT, ENSG00000258754, PRDM15, DENND2B, ENSG00000228015, MSMO1, THUMPD1, MRC2, ENSG00000229299, MED4, WDR73, SLC30A3, RAB33B, LINC01988, ADISSP,
LOC105372705, EMSY-DT, ZFP1, ENSG00000226886, SIPA1L3, RNU6-924P, WDR48, EMC10, GJC1, AGMAT, RTCA, ANLN, AKAP13, ZNF296, ETFB, ATP5PB, SUSD2, AC011500.3, DTD1, RPRD1B, MTNAP1, FLAD1, LNCMB2, CTBS, ENSG00000262481,
THAP11, ABCB4, RBM19, DMAC2L, OCIAD1, KMT2B, H4C6, SNIP1, CHCHD3, CITED4, PLD3, ARID5A, FSD1, FIP1L1, SPAG16, RIBC2, SNRPB, AL353771.1, SPATA4, MRPS33, AC127496.5, EIF4E3, CHCHD5, TMEM238, HNRNPA2B1,
SNRPB2, ZNF567, NCKIPSD, HPF1, ENSG00000188223, H2BC10, LINC01600, H3-3A, BIRC6, TMBIM6, MIR4674, RPS21, CHROMR, CUL2, SNHG7, GTF3C3, LSP1, RPS19, IL17RB, RMP24, RPL38, DDX11-AS1, MAX, SERPINE2, ARHGEF26-AS1,
AC011498.1, ENSG00000233937, AKIRIN1, ZEB2, CTU1, ZNF502, SLC25A51, MKLN1, FNBP1L, STAG1-DT, TTLL5, DLL1, DENND1C, CFAP97, SPACA5, RIMKLB, CHMP2B, TBC1D10B, AL133372.2, AC002470.1, PHPT1, ZNF410, SUCLA2-AS1, WDSUB1, B4GALT5,
ENSG00000228466, ZNF808, RAE1, AC007029.1, ZNF236, ICAM4-AS1, FBLIM1, PNKP, AC104389.5, USP43, LINC01431, UXS1, SLC35E2B, SURF1, AL451085.1, SAMSN1, SLC25A12, FAM167A, MIR3153, TESK1, PSMG1, IP6K2, MLLT10, PLK2, XPOT,
ICE2, RHOJ, ORC2, ZNF207, HIBADH, NCAM1-AS2, SNHG25, GPR199P, ARHGEF12, ENSG00000271128, PACRGL, EIF4A1, ENSG00000253335, PMF1-BGLAP, KIAA0586, CYP1B1-AS1, BBS4, ZNF70, TOLLIP, TTC17, ZNF764, HELB, LINC01126, IL18RAP, AL589765.1,
MTTP, GNPTG, NFYA, ENSG00000232915, ENSG00000234695, PSMD7, ZNF354B, AUNIP, ENSG00000176659, ENSG00000214439, ERBB2, ENSG00000228274, ENSG00000166848, DPH5-DT, HECTD3, UPP2, RIF1, AUP1, ANKRD16, LRP10, NUBPL, ENSG00000272438, EPB41, OASL2P, YBEY,
SOS1, ST6GALNAC1, GTF2H1, GRHPR, STK32C, ENSG00000264772, LOC117779438, DDX59-AS1, GART, MMS22L, COMMD3, GAK, PIWIL4, AC103952.1, ENSG00000230515, OR10H3, AC020978.4, SMG7, TAX1BP1-AS1, HSD17B6, TULP4, RTL10, RADIL, MCPH1-DT, KLHDC8A,
C2orf15, ZFP57, TTC31, SPMIP4, RPP40, SARS2, CDH4-AS1, ENSG00000275198, MICOS13, EEF1B2, MECOM, AL132857.1, PRKAB2, RBMS3, LY6K, RBFOX2, ENSG00000215878, DZIP3, RYR3, PRKCZ, PAPOLB, AC091212.1, ATP11C, CALML4, AL391069.3,
ENSG00000256148, ENSG00000242314, PRR23A, NUP160, MTRF1L, ACTR1B, TFIP11-DT, AC012150.1, AC084082.1, GLB1, FBL, ENSG00000258924, ZZEF1, PPP1CB, HIST1H3B, GORASP1, SIRT6, HBAP1, C2orf92, LINC03021, PDCD2, ENSG00000279223, RPS4XP20, FAM131B-AS2, HCFC1R1,
ENSG00000279446, ENSG00000254791, AC016405.2, PTTG1IP, NDUFV1-DT, ENSG00000275515, PIN1, LINS1, LYSMD4, ENSG00000233396, SCNN1G, P4HB, EEF1AKMT1, CCNG1, COG1, CAMTA2, RN7SL45P, DIXDC1, ZFX-AS1, TKT, GMPS, RAB6A, MNT, ZSCAN16-AS1, KCNQ2,
DEDD2, DNAH14, SULT2B1, BCAR1, ZRANB2, ARHGEF19, CHMP1B2P, ASPHD2, AC093585.1, ENSG00000259164, RSRC1, ZNF701, SPARC, AL023806.1, TFPI, LIPT1, IVNS1ABP, MAP3K5, UBLCP1, ENSG00000254454, KIF6, TNRC6C, PPIA, HR, ENSG00000279584,
IGLV4-60, EFHB, MSTO1, TGS1, RTF2, ATF7IP, ENSG00000281348, ZSWIM4, NOCT, AKR1E2, ZNF227, RASSF5, BCL6, RXRG, VRTN, AL117335.1, LINC03098, RWDD1, MCM3AP, AKAP2, ENSG00000270427, BHLHE41, LRAT, FHL1P1, AC132872.2,
RNU7-1, NDEL1, ENSG00000264187, ANAPC16, PIK3C2B, ERMAP, SNX2, IFT88, FER, MIR4727, TMEM196, DNAJA3, PTRHD1, NAMPT, AP006547.1, LPXN, GALNT7, IMP4, AC092068.1, ZDHHC3, MICOS10, CENPE, LHFPL4, AC124283.1, IAH1,
BTRC, ENSG00000275406, APBA3, WHR1, TRPM8, DST, LINC02980, GTSE1, GLRX2, AC093512.1, IGLV1-47, CAPN3, ALAS1, ENSG00000256851, ENSG00000263620, PSMG3, CARNMT1, EEA1, LCIIAR, SLC25A14, FPGT-TNNI3K, SFI1, SRRM1, IGFBP2, APLP1,
RNF146, SLC25A19, SKIC3, LOC101929657, ENSG00000259080, RNFT2, FGF14-IT1, LPIN3, YPEL3, OTULIN, ENSG00000237301, SUGT1P1, THAP12, MATR3, TMEM135, COPS7A, IDI1, SMIM15, FXYD3, PPT2-EGFL8, SLMAP, ZNF579, AK2, MIR4764, TSHZ1,
TPRG1, MUTYH, LINC02872, AL512652.1, SLC41A2, CAPN2, IGFBP3, TSC22D1-AS1, MIER2, PRSS51, ARMC2, ENSG00000216775, ZFX, CLOCK, ENSG00000272162, TRIM46, LNCMB1, LRPPRC, RRAGD, RAB30-DT, FLOT1, ACOX3, ZMYM1, HDAC9, AP001005.3,
SPSB3, MTHFR, AC012508.2, TLR1, AL136376.1, NDC80, POLK, AC023347.1, MIB2, DDI2, METTL25B, FUBP3, ENSG00000271385, MRPL27, LACTB2, SLC25A23, ZNF22-AS1, C1QTNF6, ATP1A1-AS1, DDX49, ATG16L1, MAPK14, TIMELESS, NDUFAB1, BCL2L2,
YIPF4, UBE2K, RELA, PRPF18, C6orf52, ACSF2, UBE4A, SPPL2A, ENSG00000206417, RARG, BHLHE22-AS1, ENSG00000257159, CNTNAP5-DT, RPL37A, PTPRA, ENSG00000283310, ERBB3, PRDM10, SLIRP, TRIM38, GPI, RCSD1, FAF1, LTBP4, RBPJ,
ATP2B3, COMMD5, SCFD1, LOC124907880, ENSG00000228175, ENSG00000267348, PARP4P3, SNORD58A, ZNF213-AS1, TSNAX-DISC1, GAS2, NEDD4L, ATP6V1E2, PMPCA, AL135905.1, FAM185A, STIM2, ZNF252P-AS1, EP300-AS1, ERCC6L2-AS1, SLC12A9-AS1, TENM4-AS1, ENSG00000268849, AC131934.1, AP001496.2,
RASAL1, WDR26, LOC400748, RBM47, YPEL5P4, WBP11, ERVK3-1, ZNF607, RPLP2, PTPA, ZNF337, DHX29, MBTPS2, GAL3ST4, AL359711.2, AGRN, ENSG00000214089, ACTN3, ENSG00000111671, KANSL1-AS1, TCFL5, PGM2L1, LMBR1L, CCNA2, SNAPC2,
RPL36AP48, CTDNEP1, MC1R, ZC3H10, SNORD2, ENSG00000279650, CSMD1, CNOT12, MDS2, ENSG00000262810, OR4G3P, PEX39, ATG7, COX14, PLA2G12A, SLC26A4, MRPL4, VILL, RABGAP1L, GTF2I, AQP11, MON2, AHNAK, ENSG00000260742, GMNC,
PDIA6, SEPHS2, ENSG00000237000, COL1A1, ZNF320, FBXO34-AS1, AL021707.7, RDM1P5, FRMD8, MYOM2, ZFP14, TRGV7, MEX3D, OSGIN1, TBC1D28, MFAP1, ENSG00000249819, IFT57, QNG1, RBBP6, NEMP1, RPRD1A, BCL9L, TRIM16, SMPD3,
BPTF, CFAP69, ZNF212, LRRC61, CAPS2, XKR8, CENPL, NCOA3, CATSPERD, ZCCHC17, CCND1, LINGO1, PCBP1-AS1, AC110058.1, ZCCHC9, KCNMB3, JAK3, MIR6735, DDX43, DNAH10, VPS41, WDHD1, RCE1, LINC01606, MMP24OS,
ENSG00000280423, SH3BGRL3, AL354707.1, SESN1, ZNF69, ANGPTL6, AL031666.3, ARPC4, MOSPD2, EGFL8, ENSG00000158169, TCF15, AKR7A2, COMMD4, ENSG00000273291, AF111167.1, TGFBR3L, ANGEL2, EED, ARHGAP33, RCHY1, MIR3667HG, ENSG00000273654, GGN, GRM2,
ZNF688, ATF6B, ENSG00000259755, SRP9, RIDA, SFT2D2, FLNC-AS1, DYRK2, TRAPPC2B, PQBP1, HYKK, ENSG00000265690, RAB15, GHET1, ENSG00000269476, TMEM87A, ATG101, LGALS3BP, RAB10, VGLL3, IFITM3, AC073842.1, HERPUD2-AS1, ANKS6, ABCB8,
E2F3, RPL26L1-AS1, SDHA, SLC6A8, STARD4, ENSG00000282527, ENSG00000233918, LENG8-AS1, POLR3K, MRPL24, VPS9D1, PHLPP1, NUCB2, SDAD1, LAMTOR1, RHOF, ENSG00000231424, BATF3, HMG20A, FIBP, ENSG00000260031, MYCBP2, RABGAP1, PDCD2P1, VDAC3,
DPCD, ATMIN, SUGT1P4-STRA6LP-CCDC180, PPP5D1P, GSTZ1, LOC100996437, PPFIA1, AC068205.2, CDK1, ENSG00000267314, SMNDC1, TIPARP, HKDC1, AC005523.1, LASP1, AL590787.1, ENSG00000254779, FAM180A, ENSG00000125514, ENSG00000278969, ENSG00000227236, BBX, ZNF560, LRP12, SNX17,
GGACT, MANBAL, RPL13P6, GPLD1, AC114488.3, AL365295.1, TEP1, WDR62, SNORD93, DCP1B, ATP11B, HMMR, SFMBT1, PPA2, GNMT, OR2W1-AS1, FAM117B, PDCL, MIGA1, SLC18B1, RPS2, ZNF428, CCDC146, ENSG00000163156, SMG1P3,
METTL14-DT, LOC101929494, ENSG00000206145, SORCS1, CARF, DRC3, CCSER2, SPG21, PBX1-AS1, DUSP6, KLK2, CUL4B, GTF2B, SMG6, ENSG00000279459, GPRC5C, CFAP52, HEPHL1, HK1, ENSG00000255292, ZNF677, Z69720.1, ACTE1P, ENSG00000268153, SEPTIN9-DT,
DAOA-AS1, ADNP, GAPVD1, PLXNA4, TLE5, APOBEC3B, RNU6-535P, AC097358.2, RAD50, SDSL, MPV17L2, WDR33, CAMLG, ATP6V1A, PCK2, ARL13B, FEM1A, HTR3E, PUM3, PABPN1, NDE1, TTL, ENSG00000196741, PARG, ENSG00000132832,
TMED3, GRPR, ENSG00000258674, SLC19A1, ADGRF4, KPNB1-DT, MAPKAP1, ENSG00000272556, GSK3B, C8orf88, LRRC37A15P, TGFBRAP1, HLA-DMA, MRPS2, TAF4, AC211433.2, EMC1-AS1, ZNF48, ENSG00000258072, F2RL3, ENSG00000246851, INTS7, VMA22, TGFB2, ENSG00000267385,
PFKFB3, NFIB, ENSG00000254427, BLVRB, ENSG00000279469, AL356441.1, YARS2, GXYLT2, NTM-AS2, CCDC17, EP300, XKR9, SHOC2, SLC60A2, FUZ, KCNN3, TRPM7, INKA2, RNU11, MRPS12, ENSG00000229944, ZW10, LOC124902534, EVI5L, COPB2-DT,
TULP3, MAP3K6, SORL1, ZNF230, ARPP19, MIR769, OTULIN-DT, USP25, HDAC4, PARN, ENSG00000231655, PPP1R21, GNS, RMRP, SLC30A9, RPS27A, GNRHR2, RASL12, DHPS, RPL32P3, ENSG00000267986, ZIM2-AS1, NBEAL1, BTN2A3P, LINC02863,
RBMX, ZNF738, GRPEL2, ZC3H18, ZNF57, MIR3155A, PPAN, ENSG00000130703, XPO7, DDR1, LETMD1, COX6CP18, ENSG00000259522, SLC13A3, RN7SKP241, SLC25A22, ATG14, KHDC4, GINM1, C12orf76, AP2A1, EEF2, BASP1, AC093424.1, INTS6,
MTCO2P12, ENSG00000229595, GYG1P1, ZNF580, GPAT4, SHISAL1, ENSG00000258384, AC009509.2, AC135048.3, ELOVL2-AS1, PRSS23, ITPR1, ITGA2B, PROX1, ENSG00000254483, HSCB, SEMA6C, LARS1, ZNF565, ENSG00000269181, ARIH2, UBE2Q2P1, CTB-30L5.1, ZNF844, RHOBTB1,
FAM3C, AL160408.4, IRAK4, LOC101928401, GPR176, REXO4, CDS2, C4orf51, MTND3P1, KCNIP3, RNU6-810P, TBXAS1, ENSG00000268173, PPP4R2, TMEM17, ACP5, GTF2H5, FAM168A, ENSG00000197182, AC024267.6, ADD2, CERK, SP140L, MTMR9LP, TARS2,
ENSG00000283352, AATF, LUC7L, MYO9B, DDX51, MCM3AP-AS1, TMEM263-DT, DDX24, ENSG00000217612, ATG4C, TMCO6, RAB3GAP2, LRRC8A, SATL1, ENSG00000271784, TSG101, PPP1R10, FAXDC2, PPP2CA, NABP2, RPL6, NRIP3-DT, CHMP1A, HMBOX1, ABTB2,
AL158071.4, ENSG00000280537, CSGALNACT1, PDS5A, NOTO, CROT, ENSG00000244676, CC2D2A, SLC25A13, ENSG00000273025, PAM, ZNF577, ENSG00000283393, LOC124905170, SEC11A, PEX3, IFT122, CSNK1G3, CCR1, MAP3K13, RPL30, TNFAIP3, AGFG2, SELENON, ABHD10,
MAGEB2, AC011468.5, ENSG00000246889, EFHC1, TAF5, RPL32, NUP155, C8orf48, MIR4479, GIPC2, DCTN6-DT, TXLNA, E2F6, RFX1, RILPL2, LOC100420321, ENSG00000280607, LRMDA, MAP1B, PATL1-DT, HSPA14, SAT1, ELOF1, LOC105378333, PET100,
ENSG00000237436, ENSG00000253913, FKBP3, NACC1, EMP3, SNRPD2, INO80, SLC25A11, KLKP1, LOC105374971, SPATA12, FAM13A, AURKAIP1, TESK2, SHTN1, SLC30A7, GPN3, BCRP8, G3BP2, LRP6, PRKACB, TRMT10C, U2SURP, RN7SKP175, SPX,
ENSG00000279394, SNHG31, NOSIP, TNPO2, LINC02763, FER1L4, ENSG00000228616, ACVR2B-AS1, EIPR1, MRPL20, ZSCAN22, IMPACT, IGLV7-43, COG5, MAPDA, RBIS, TMEM205, LRRC8C, RABEPK, C1orf50, SNORD95, ZNF555, APBA1, ICAM1, TMEM14A,
ATG16L2, BORCS8, TUBA1A, LNCATV, SOX5, SNX32, SYT10, ETV3, SAMD14, MCM4, DYRK1B, ABLIM3, ZNF222, ENSG00000234556, FBN1-DT, RPS13, XPO4, COX6B1P6, CYP27A1, SNRPG, ZNF334, INMT, TUBB2B, FAM174C, CIRSR,
TBC1D15, AC015813.1, POLB, UIMC1, HEBP2, KARS1P2, NATD1, ARHGAP25, DPH6-DT, TTLL1, PABIR3, ZNF653, AL139099.4, MIR5586, CARMIL1, C11orf24, ACOX1, DDX10, LACTB2-AS1, ENSG00000212978, ENSG00000278773, IPCEF1, ZNF175, SPACA9, SCAMP3,
TRA2A, HLA-DOA, SMCR8, CD96, ENSG00000269026, POLD2, ENSG00000251569, MIR155HG, DDX56, TFPI2, MAN2B1, TSR3, ZBTB33, AC068418.1, RGCC, MED28, PDE4DIPP6, AC015908.4, PRDM16-DT, CHKA, NUP107, STC2, G2E3, LINC02165, FAM114A2,
EIF2B1, NOL3, RANBP3, CYB5D2, PRDM11, SUOX, ENSG00000225118, SEC14L2, XNDC1N, KIAA0753, SLK, CXorf58, PUF60, AKAP8, SAE1, TRIM39, LMO4, CYP39A1, SPDYC, PGAP4, EMP1, BICRAL, EXD2, ENSG00000256982, GOSR2,
RBM28, RN7SL335P, AIDA, CCKBR, PRMT2, AC083880.1, ZNF891, CRADD, EFCAB10, PPP1CC, MTREX, LOC100130357, RNU7-90P, ZNF513, ANKRD55-AS1, MARCHF8, NIPAL3, RNF34, ENSG00000275645, ENSG00000263917, ARL6IP6, ALDH3A2, ANKRD13A, UXT-AS1, AIM2,
BBS12, HSF1, WAPL-DT, ARHGAP22, ERP29, NIF3L1, LOC102723701, MAN1A2, COL27A1, STN1, ETNK1, ENSG00000253477, ENSG00000196085, UVSSA, ENSG00000267370, APH1A, MIR3196, NSFL1C, ZWILCH, TMEM145, LINC00472, ODAD1, OIP5, GPR137C, SNTB1,
TRIM28, PLD4, RAB23, ENSG00000262304, ZBED8L, ENSG00000253383, PODXL2, ENSG00000240050, PGP, ING4, SMPD4P1, C19orf44, IGFBP7-AS1, SLC17A5, AC012485.1, ENSG00000268858, TRMT1L, AL731577.1, THBS3, SUMF2, TM2D1, HTD2, LSR, CCDC150, GCATP1,
MRPS24, NUDT13, ANKAR, FAM151B, POLM, CMKLR2, LRRC37B, RPL13, HYAL3, DESI2, PCK1, RMDN1, IFT52, ENSG00000253819, FLJ38576, SNORD43, B3GALNT2, AC008735.2, AGGF1, THEM4, GTF2A1, MRPL57, CENPT, H2AC10P, LIN9,
PTMS, ENSG00000251131, AC016716.2, MKS1, SMARCD3, BOLA3-DT, ARRDC2, MAN2C1, SEL1L2, ARHGAP45, KLHL42, LINC00620, EIF3D, SEC16A, GRB2, POLR2J4, AC015819.2, MMS19, HDAC4-AS1, EXTL2, GABPA, ID4, ACTR5, ADAM32, TMEM65,
RDM1, ENSG00000255819, STK17B, APOBEC3A, ENSG00000271664, IWS1, AL138762.1, ENSG00000268186, AC005486.1, ASB13, CEP152, LMTK3, NHSL1, SNAPC3, ZNF746, MIR429, HYAL1, TAB2, CARHSP1-DT, ENSG00000213073, BRF1, WDR31, TCEA1, SZT2-AS1, PIK3CA-DT,
EFNA5, TRAPPC14, IFNLR1, ENSG00000283000, SYCE2, RN7SL2, SKIL, ENSG00000261459, SLC5A2, SIRT1, SPTB, AC091891.1, ENSG00000251396, FRG1JP, EPHA3, COIL, NPHP3-AS1, AIMP2, GBA1LP, H2BC4, AC132872.1, PANX1, CACNA2D4, UNC50, RNU6-1160P,
UBR5, RBM42, RBM18, PBX3, MSH2, GOLGA2, LCMT1-AS1, TARBP2, CFAP97D1, ANKRD17-DT, LINC00910, HSPA2, MXD1, RBM3, SUPT20H, BUD23, ENSG00000261514, DHX15, FIRRM, LOC124900372, ABCA17P, FAM110A, TOMM20, LRRC40, ZNF200,
AIRE, NAPA, RN7SL525P, MED28-DT, FLJ46284, APPL1, CRYM, ATXN7L2, NUP35, FAM131B, ZNRF2, FBXL8, GSTA4, SCMH1-DT, ENSG00000228323, AC006116.9, LINC02777, NARS2, ERICH5, CNTLN, VPS54, OXLD1, EHMT1, UBL3, ENSG00000214796,
BCL2L1, PARVA, LOC101927344, SECISBP2, CCDC14, GPC1, P3H3, AC016700.3, CDC25A, GON4L, ACAD10, ENSG00000242147, PTGS2, TEDC1, AP005137.2, RAI14, GTF2IP12, ENSG00000168852, PHB2, MIR301B, DPM1, EFCAB6-DT, ENSG00000267321, ATP5PO, USP19,
SMCHD1, GPER1, AL135818.2, SNRPF-DT, ENSG00000246982, RNU6-732P, FSD1L, Z94721.1, DLGAP1-AS6, AADAT, ATOSB, ENSG00000226314, INPPL1, RIN1, TRIB1, AP1S2, GALT, CCDC6, POGLUT2, C4orf36, CCDC15, MOSPD3, ENSG00000269533, TRIM4, AC245014.3,
MIPOL1, GNB1L, RNU6-383P, SUPV3L1, HHAT, FBXL5, UMAD1, AL049597.2, TLK1, ENSG00000271456, TRIM16L, BFSP2-AS1, RBM14, ZDHHC14, ZFP36L2, COX6A1, ENSG00000272081, LOC124902595, KCTD21-AS1, H2BC12, SNX12, ENSG00000279183, FLYWCH2, VCPIP1, AC023403.1,
ZNF254, AQP10, DNAJC27-AS1, LAMP1, ZBTB38, STKLD1, PRDM4, RAB11FIP1, S1PR5, ENSG00000268870, AL035045.1, ENSG00000272269, ENSG00000255790, LINC01962, NCKAP5, CKLF, PIM1, AC004895.1, DBR1, H3C12, VPS52, MVK, MOCS2, AC004870.4, RING1,
QSOX2, RPS27P22, LINC00629, LOC124904890, SEC63, NDUFS6, AL365436.2, SPIN3, XCR1, HECW2, AC068205.1, ZNF850-DT, MIR378A, TMC7, NME9, DRC10, ZMAT3, ZNF300, GTPBP1, TMEM117, SRFBP1, RNU4ATAC, DVL2, KRT80, RAB40B,
TMED7, MAP1LC3A, TMEM273, LAPTM4A, CCT3, ENSG00000215478, NRXN2, MIR3142HG, FMN1, ZNF687, CTTN, ENSG00000267280, CCDC87, ARFIP1, MEIOB, MRPL1, NSA2, USE1, HOXC13, GLUD1, NHEJ1, GLG1, PIGF, ENSG00000243024, ZNF718,
LINC01487, KLHL41, CISH, TSR1, LINC02901, ENSG00000235586, SDC4, PCGF3, SPA17, NUP98, UPF3B, MSL1, FTSJ3, TIFA, LINC02043, SCAMP5, MIR422A, VN1R2, AL353699.1, RNVU1-34, ESCO2, STIL, KTN1, CORO7, DMC1,
NDUFS5, CNRIP1, ARSJ, ENSG00000100101, AP004609.1, PAK4, C17orf100, AC016027.1, ANKRD46, RNF7, TRAF3IP2-AS1, DPEP1, EIF3E, KCNK1, GRWD1, SHLD3, RBMS3-AS3, CCDC8, CEP164P1, CELF6, LINC02643, MAPK1IP1L, ENSG00000259687, ENSG00000229658, SFMBT2,
DZIP1, PSMD3, BOD1L1, MAFK, NAE1, ENSG00000274605, NUP50, HSPA5, HAUS4, ZFYVE21, TLL2, TEAD3, RNF213-AS1, FA2H, PRR15, GMPPA, ENSG00000237298, CANT1, TCP11L1, UBR7, ZSWIM3, ZNF454, PMP22, MAGT1, ETS2,
OR8X1P, AC003092.1, SLC25A28, LOC100421257, CDKN2D, NOP56, ZNF585B, ZNF211, ENSG00000230385, HSPA6, GNG5, AC004803.1, FAM120B, PSMB2, DENND3-AS1, NAA25, ERICH6, NAGK, MKRN3, POLR2M, MLF1-DT, MKRN2, TSPAN7, GSK3B-DT, STX16-NPEPL1,
HSD11B1L, HIGD2A, PUM1, FABP6, ENSG00000260475, ZNF223, MSH5, CEP44, DZIP1L, MYLK, NUDCD1, SRSF5, MIR3616, ARHGEF37, MAP3K14, JPT1, ZNF678, CFAP210, CGREF1, ING3, RNU7-27P, C12orf75, TXLNB, AL512604.3, LMF2,
ENSG00000273004, ARPC5L, COA3, HBS1L, LINC01280, GALNT6, PPP1R3D, ENSG00000236347, UQCRH, DNAJB5-DT, HACD2, PRPF31, AL139424.1, ARHGEF17-AS1, CA4, TNFAIP6, ENSG00000248503, BDH2, NWD1, CDC20, EXOSC10, RAB34, ESR2, EFNB1, ENSG00000145391,
PPM1M, MANF, SNRNP48, AHCY, TMEM60, CNIH3, GPR162, ENSG00000255136, COPS2, CSAG1, COX16, SAMM50, LOC105371090, HDHD5, TIMM8B, RIPK1, SPIRE2, ENSG00000228624, AC010319.3, RPL18P10, ENSG00000276784, FUS, AC243585.2, UBR3, AC026355.3,
OC90, KAT5, CEP192, Z93241.1, CSTB, PSMD11, TGFBR1, LRRC8D, GAR1-DT, DGKG, DDX42, ENSG00000231167, GMDS, LINC01730, EIF1AD, MLX, SMARCD2, CREB3L2, ACP2, HUPCOS, ERMP1, ENSG00000261427, PI4K2B, BRINP3, CICP12,
ZNF394, LOC124905119, KLF4, CNPY2, PNPLA4, CGAS, ZNF317, CLK3, OXA1L-DT, H3-3B, CCDC142, NFXL1, GANC, CD53, COQ10A, ENPP2, GNB5, NR2C2, KIAA1671, FGD5-AS1, AL138831.1, AC011518.1, ENSG00000260889, STX12, AL356364.1,
LAMA3, PSMB5, DHTKD1, ORC5, SKP1, VCF2, ABCA2, H1-2, ARAP3, ZNF614, PPP1R14C, RMDN2, PCF11, ENSG00000279744, PDLIM1, LINC00467, TTC3, ETS1, FANCL, ENSG00000250760, KLK15, SSB, USP24, RPL13P5, MAK16,
ENSG00000224897, EIF2B4, CLGN, HYPK, AC100793.2, CDC42BPA, PPP1R3C, CDK5R1, GEMIN6, ZNF460-AS1, MIR762HG, MTND6P4, PROS1, FAT1, C2CD4D, PLCXD2, PFN3, ODC1, AC103563.2, TMEM128, QPRT, OTULINL, AC008734.2, AC002384.1, TBX3,
FBXO28, ATRNL1, SHROOM4, AP001469.1, MARCHF3, GIN1, ZNF506, NUCKS1, EML4, ZNF260, FKBP9, RPS6KA5, PPM1F, CUEDC1, ZNF252P, CXXC5, HMGCL, DNAAF5, ARMC1, ENSG00000269859, PFAS, AC021549.1, AP2M1, OCEL1, EPRS1,
ATG9B, LHFPL3-AS1, RPL36AL, LIMS1, USP37, ENSG00000257800, PKD1, AL592295.4, CYTH3, MAP4K5, ENSG00000213157, FN3K, PTAFR, DNHD1, MIR4492, ASIC1, TENT4B, H2BC21, NME2, RPS4X, ENSG00000242073, EPOR, FAAP100, ENSG00000278513, HSD17B4,
LRRC37A6P, CFAP300, PRKRA, AKNA, CKAP5, DYNC1LI1, PICART1, ENSG00000239944, ENSG00000187172, ENSG00000262728, ENSG00000257345, AP3B1, TMEM11, RFXAP, MIR4716, ZMAT2, SCRT2, DOP1B, TXNL4A, ZNF226, ENSG00000231304, ENSG00000257359, CRY1, LSS, NDUFC2,
BCL7A, RNVU1-31, DARS1-AS1, TRIM61, ZNF426-DT, KIAA0513, MRPL39, LINC00877, IQUB, AC092944.1, AC016257.1, GPRC5B, MRPL45, CSF3R, AKAIN1, ENSG00000232260, AC073896.4, NFIA-AS2, MAP7D1, AMDHD2, AL157888.1, H4C2, RRP12, APOLD1, LYPD1,
MEN1, ADGRV1, LONP2, CRBN, PPP3CC, COL18A1, SAMD8, RNU6-235P, ENSG00000242242, NDUFA6-DT, SLC1A5, RMND5A, ZSWIM1, ENGASE, PRPSAP2, TGFBR2, CLCN3, LHB, ENSG00000226864, ENSG00000257271, RNA5SP34, PTPMT1, LINC01872, H2AC14, FTL,
CYGB, SLC39A10, PSMD14, ZC3H12D, POU4F1, RPPH1, LRSAM1, HM13, C2CD2, BCORL1, EN1, DCPH1, SYS1, ORAI3, RCAN1, NME7, TRIB3, TEAD1, NUCLEOLIN, AL139246.5, RPP25L, POLG2, ST3GAL5, MYO1G, GLYR1,
RN7SL50P, PHF20L1, RAB3C, VIPAS39, HLA-A, MIR4690, ENSG00000258186, LINC01593, CNST, KLHL12, ENSG00000275634, TTLL13, TPRG1L, ENSG00000233797, AC068831.6, RPS14, ENSG00000280194, YWHAG, TMEM231, ACER2, PRAME, PARL, NIN, ENSG00000272741, CDH24,
ZNF100, ADAMTS1, TMEM183A, AP001267.4, ENSG00000267416, CCHCR1, VDAC2, DGCR6L, HDAC1, IFRD1, C1RL-AS1, PCYOX1, ENSG00000237947, MIR3681HG, AC025442.1, TMEM91
